Organism: Homo sapiens
Source: ChEA3, Enrichr query co-occurrence library
Content: the 300 genes that most often appear with the factor in gene lists submitted for enrichment analysis

Co-occurring genes (298):
NCOA3, PTP4A3, PXDN, EGR1, SOX11, CACNA1A, LPAR1, NFIA, AURKB, NR2F2, BHLHE40, NFIB, CELSR1, PROX1, CHD6, HOOK2, BCL11B, FZD9, FOS, SOX9, DLEC1, ONECUT1, ESRRG, CDKN1A, HOOK1,
CCND1, PCDHB16, LHX2, CXXC1, CADM1, INSM1, ZFHX4, PAX6, MEIS2, CADPS2, NRN1, POU4F1, MEIS1, FOXA1, ID2, DPYSL2, MAFB, IGFBP5, ANK1, HHAT, EPHA4, SLC4A4, ZFHX3, BDNF, PCDH17,
TINAGL1, GABRB3, ID4, HMGA2, PCDH8, PLPPR3, MECOM, ELAVL2, NR4A2, NCAM1, NEUROD1, FADS1, FOSL2, ATF3, SOX4, LHFPL3, VCAN, SLC1A2, NAV2, NEFM, DUSP6, LRIG1, KIF26B, RORA, DUSP4,
CDH2, SLC7A11, THBS1, POU3F2, NELL2, ISL1, EGR3, KIF5C, JUN, SGK1, BACH2, SHANK2, FOXQ1, CCN2, SERPINB8, EPHA7, RUNX1T1, CCND2, NPTX1, ARID5B, EBF1, GLIS3, DCLK1, GATA6, ABCA1,
DDR2, FST, ADCY1, MRTFA, DACH1, PITX2, CXCR4, TRAF3, PCDH7, SOX6, DDIT4, CAMK2B, NR2F1, CACNA1E, PEG10, CAMK2N1, CYP26B1, VSIG2, FGFR2, BTG2, IGF1R, NMNAT2, EN2, PMEPA1, SGK3,
DCX, GFRA1, FOXC1, ARL4C, GATA3, PDGFRA, COL1A1, FLRT2, INHBA, KCNMA1, CCN1, LIN28B, PDPK1, FN1, DLX1, VAV3, PHLDA1, DLX2, NRP1, GNG4, EFNB2, GAD1, ZIC2, DPYSL3, GDF15,
JAG1, PAEP, IGF1, EPAS1, PAX5, ID3, SMOC1, ENC1, MAP1B, SATB2, SEMA6D, CNTNAP2, LGALS12, ST8SIA3, INA, PCDHA@, ZIC1, WWC1, RUNX1, NTRK2, STOX2, ADM, ZBTB16, EGFR, PBX1,
LRATD1, EBF3, PPM1E, ZBTB20, EGR2, BCL11A, PDE10A, NPPC, CUX2, SRGAP1, NTN1, ALCAM, POLR2D, NR4A3, RET, COL12A1, FGFR3, METAP2, PTPRN2, TGFB2, CHEK2, PSD3, PPARGC1A, TFAP2A, NR5A2,
PLXNC1, EFNA5, NPTX2, TEAD1, EGLN3, PLXNA2, PRDM16, UNC13A, ETV1, SYT13, PTPRD, NEFL, FBN2, FOXP2, RBFOX1, SEMA6A, NFIX, CELSR3, ROBO2, IQGAP2, OLFM1, PRKCA, BCL2, NBEA, VGF,
SHOX2, DDC, NRCAM, FRAS1, ROBO1, PRNP, KLF4, PCDH1, WNT5A, CASZ1, LPL, THSD4, CPLX2, SMIM29, CYP1B1, PMAIP1, LCOR, CREB5, TRIM9, CDK6, COL2A1, SYT7, FOXA2, NPRL3, NRXN1,
SORL1, STXBP6, RGS2, ATP1B1, MKI67, SALL1, VEGFA, DCC, STMN2, SYT1, RARB, SLIT3, EFNA2, GPR158, MLF2, IGFBP3, MAPT, PPP2R2C, XK, ATXN1, TXNIP, TOX3, IRX5, OSER1, BMP7,
SFRP1, EBF2, MN1, NRXN3, GATA4, NCALD, PBX3, ID1, TCF7L2, TESC, CA2, DUSP12, IGFBP4, IGFBP2, BCL6, CELF4, NEDD4L, NAV1, LAMC2, ELOVL6, CXCL12, FOXO3, MYB

Transcription factor: ONECUT2 (one cut homeobox 2)
